Gene list: cdc42 gtpase complex
Species: Homo sapiens
Database: Harmonizome dataset COMPARTMENTS Text-mining Protein Localization Evidence Scores
Description: A protein complex formed by the association of the small GTPase Cdc42 with additional proteins. In Schizosaccharomyces the complex contains the Cdc42, Ras1, Scd1, Scd2, andShk1 proteins, and functions in the Ras1-Scd GTPase signalling pathway. (Gene Ontology, GO_0071521)
Set type: cellular component
Association: protein-cellular component associations from automated text-mining of biomedical literature
Measurement: association by text-mining

Genes (53):
CDC42, CDC42EP5, RALGPS2, MAP3K9, CDC42EP2, DEF6, SEPTIN5, PAK1, AKT1, MAP3K10, SEPTIN7, CD300LF, RAC3, RAC1, PKN1, FMN1, ARHGAP17, FMNL1, AMOT, ARPC2, ACYP2, ACYP1, TNK2, SWAP70, ARHGAP1,
MAP3K11, MAST4, SEPTIN6, PATJ, WAS, RACGAP1, VAV1, VAV2, STK38, RAB40AL, PALS1, EVPL, CRYAA, SRC, WASL, ARHGAP35, TIAM1, NRP1, PLEK, ROCK1P1, DYRK1A, ATP7A, ARHGDIA, IQGAP1, MCF2,
CDK6, PRKD1, ROCK1
